DMRT2 (doublesex and mab-3 related transcription factor 2)
Homo sapiens, ChEA3 tissue library, colon

Content: genes co-expressed with the factor in samples of this tissue

Co-expressed genes (300):
DTD2, FH, SUCLG1, ALDH2, NUDT16L2P, GRHL2, PDSS2, SQOR, ZBTB7C, NDUFA10, ZP3, BRME1, TMEM98, PLPBP, CASP6, CAAP1, C9orf152, PRR15L, METTL14, RTRAF, TMEM183A, SNORC, SLC25A3, DHRS4, FECH,
H2BC4, H2BC7, SLC39A11, ABHD14B, MRPL2, ATP23, MIPEP, C8orf82, POMK, RP11-20I23.3, CENPM, SMIM19, REEP4, SLC25A15, MRPL34, NDUFA12, ATOH1, GGCT, BOLA3, NDUFA3, NDUFA7, NDUFB6, PLPP6, AUP1, DCAF4,
SMIM15, FLAD1, H2BC15, RNF5, C14orf119, RP11-77K12.1, ALDH3A2, DDX20, PARP3, C1orf210, YIPF2, PEX11B, SLC35A4, CRB3, F8A3, GSS, ZNF232, PRKAR1B, OXNAD1, TMEM223, NDUFS3, METAP1, DCAF6, RDH5, NXPE4,
ABHD11, GALT, TMEM72, ANO7, RP11-80H5.5, KRTCAP3, NDC1, MRPL43, ATP5MJ, CHMP6, CCL15-CCL14, HOXA3, FLYWCH2, MKRN2OS, POLE2, GLOD5, ATF1, NDUFB4, CDK2AP2, DCAKD, ZNRF2, PRSS3, NDUFB10, COMMD7, COA3,
B3GNT8, POLR2I, AC011513.3, ATP5MC1, CXCL14, PCTP, MRPL16, ZFPL1, DHRS4L2, SYNJ2BP-COX16, FAM24B, TMED5, CEACAM1, MAP1LC3A, GAL3ST2, RP11-255H23.2, MCEE, BIN3, COPE, ATAT1, ZNF576, PIN1, ZCCHC10, PIP4K2C, FABP5,
NOL7, ZNF706, FOLR2, SPCS1, RETREG3, NDUFB1, RPH3AL, CPT2, NDUFAF4, GPR160, PIK3R2, LRRC26, FARS2, LRRC24, DDX49, NAA38, MIF4GD, RPP25L, SMAP1, B3GNT6, MFSD8, LAMTOR1, SF3B5, UMAD1, PIN4,
SURF6, SLC25A38, AC104532.2, WASH3P, NABP2, ANG, UQCRQ, PRAC1, C1orf74, ZNHIT6, GTF3C6, CCNI2, BRK1, LXN, FSAF1, GPR35, CIAPIN1, TMEM69, COA4, RSBN1L, ISCA1, MARCHF3, NSUN7, PIGR, FAM3D,
BBS1, PPDPF, H4C9, DND1P1, NVL, ELP4, H4C15, C19orf53, MTLN, CDPF1, BLOC1S4, UBE2L5, ZNF282, OVOL2, RNF14, GATB, ZNF606, DR1, SPRYD4, CISD1, MTG1, NMNAT3, LGALS3, TMEM171, TXNDC17,
NDUFAB1, SELENBP1, STAM2, ITM2C, SLC29A3, DFFB, PIK3R4, ATP6V0D1, GALNT8, SPIB, EMC4, ZNF691, COPS5, BORCS8-MEF2B, TMEM134, DNAJC15, C8orf44-SGK3, ALDH6A1, RP11-371E8.4, ATP5MF, HSD17B7P2, RP11-404P21.8, ABCC11, CMC1, CUX1,
NDUFB11, DPM3, AIFM2, EIF2B1, TTPA, TMSB4XP4, HAUS7, EIF4EBP3, MFSD6L, ERCC8, ATP13A4, CEACAM7, DPY19L2P3, RP11-849H4.2, RP11-244H3.4, SGSM3, FXYD1, TRIP4, SNU13, STARD5, OTUD7A, RPS28, PEX16, EAPP, PKN2,
NUPR1, NDUFC2-KCTD14, TSTD1, METTL2A, CH507-9B2.1, COG1, ANKMY1, SNRNP40, ECD, SLC25A11, FKBP2, AVPI1, CBLC, FUT6, OARD1, PHGR1, GDF9, SOX30, ZFP64, SH3BGRL3, RP11-26J3.4, TMBIM4, MANSC1, OST4, CCDC92B,
ZNF771, KGD4, USP30, RP11-561C5.4, COX5B, METTL26, C10orf95, SIDT1, SLC61A1, GPHN, TMEM143, GMCL1, DPAGT1, NDUFAF6, NRL, PIGF, C14orf93, GTF3C5, EIF3K, TECR, POU4F2, H3C8, GNG5, MAT2B, CCDC159
